DrugBank Drug Targets
Organism: Homo sapiens
Source: Harmonizome
Sets of proteins targeted by drugs by manual literature curation

4-{[(2R)-2-(2-methylphenyl)pyrrolidin-1-yl]carbonyl}benzene-1,3-diol: HSP90AA1
1-Methyloxy-4-Sulfone-Benzene: MMP13, MMP3
Meta-Nitro-Tyrosine: GSR
N-Alpha-(2-Naphthylsulfonyl)-N(3-Amidino-L-Phenylalaninyl)-4-Acetyl-Piperazine: PRSS1
  A N-carbonylpiperazine that has formula C26H29N5O4S. (Chemical Entities of Biological Interest Ontology, CHEBI_42514)
(20S)-19,20,22,23-TETRAHYDRO-19-OXO-5H,21H-18,20-ETHANO-12,14-ETHENO-6,10-METHENOBENZ[D]IMIDAZO[4,3-L][1,6,9,13]OXATRIAZACYCLONOADECOSINE-9-CARBONITRILE: FNTA, FNTB
L-Alpha-Glycerophosphorylethanolamine: ANXA5
(S)-N-(4-carbamimidoylbenzyl)-1-(2-(cyclopentylamino)ethanoyl)pyrrolidine-2-carboxamide: F2, PRSS1
Thymidine-5'-Phosphate: DTYMK, TYMS
3-({2-[(2-AMINO-6-METHYLPYRIMIDIN-4-YL)ETHYNYL]BENZYL}AMINO)-1,3-OXAZOL-2(3H)-ONE: HSP90AA1
N-(1-CYANOCYCLOPROPYL)-3-({[(2S)-5-OXOPYRROLIDIN-2-YL]METHYL}SULFONYL)-N~2~-[(1S)-2,2,2-TRIFLUORO-1-(4-FLUOROPHENYL)ETHYL]-L-ALANINAMIDE: CTSS
  A carbocyclic compound that has formula C20H22F4N4O4S. (Chemical Entities of Biological Interest Ontology, CHEBI_41677)
8-Benzo[1,3]Dioxol-,5-Ylmethyl-9-Butyl-2-Fluoro-9h-Purin-6-Ylamine: HSP90AA1
Aconitate Ion: ACO2
(1E)-5-(1-piperidin-4-yl-3-pyridin-4-yl-1H-pyrazol-4-yl)-2,3-dihydro-1H-inden-1-one oxime: BRAF
Ivermectin: ABCB1, ABCC1, ABCC2, ABCG2, GABRB3, GLRA3
  A mixture consisting of >= 90% 22,23-dihydroavermectin B1a (R = Me) and <= 10% 22,23-dihydroavermectin B1b (R = H). A semi-synthetic derivative of abamectin, it is used as a broad-spectrum antiparasite medication, particularly against worms (except tapeworms), although it is also effective against most mites and some lice. (Chemical Entities of Biological Interest Ontology, CHEBI_6078)
N-(TRANS-4-{(1S,2S)-2-AMINO-3-[(3S)-3-FLUOROPYRROLIDIN-1-YL]-1-METHYL-3-OXOPROPYL}CYCLOHEXYL)-N-METHYLACETAMIDE: DPP4
  A fluoropyrrolidine that has formula C17H30FN3O2. (Chemical Entities of Biological Interest Ontology, CHEBI_39772)
{4-[(2s,4e)-2-(1,3-Benzothiazol-2-Yl)-2-(1h-1,2,3-Benzotriazol-1-Yl)-5-Phenylpent-4-Enyl]Phenyl}(Difluoro)Methylphosphonic Acid: PTPN1
  A benzotriazole that has formula C31H25F2N4O3PS. (Chemical Entities of Biological Interest Ontology, CHEBI_44768)
(5R)-5-(4-{[(2R)-6-HYDROXY-2,5,7,8-TETRAMETHYL-3,4-DIHYDRO-2H-CHROMEN-2-YL]METHOXY}BENZYL)-1,3-THIAZOLIDINE-2,4-DIONE: CYP2C8, FABP4
2,4-Dihydroxy-Trans Cinnamic Acid: CTRB1
Pyridoxine-5'-Phosphate: ODC1, PNPO
4-(1-Benzyl-3-Carbamoylmethyl-2-Methyl-1h-Indol-5-Yloxy)-Butyric Acid: PLA2G2A
D-2-Amino-3-Phosphono-Propionic Acid: PSPH
1-[2-DEOXYRIBOFURANOSYL]-2,4-DIFLUORO-5-METHYL-BENZENE-5'MONOPHOSPHATE: POLK
(2S)-3-[(R)-[(1S)-1-amino-3-phenylpropyl](hydroxy)phosphoryl]-2-benzylpropanoic acid: LAP3
3-{5-methoxy-1-[(4-methoxyphenyl)sulfonyl]-1H-indol-3-yl}propanoic acid: NCOA1, PPARA, PPARD, PPARG
2-[(5,6-DIPHENYLFURO[2,3-D]PYRIMIDIN-4-YL)AMINO]ETHANOL: CHEK1
PROGESTERONE-11-ALPHA-OL-HEMISUCCINATE: IGHG2
4-[(4-O-SULFAMOYLBENZYL)(4-CYANOPHENYL)AMINO]-4H-[1,2,4]-TRIAZOLE: CA2
[4-(5-naphthalen-2-yl-1H-pyrrolo[2,3-b]pyridin-3-yl)phenyl]acetic acid: SGK1
6-Hydroxyuridine-5'-Phosphate: UMPS
Thymidine-5'- Diphosphate: NME1
